Organism: Mus musculus
Source: miEAA, GO Annotations indirect mature

microRNAs (7):
- mmu-miR-1192
- mmu-miR-146a-5p
- mmu-miR-183-5p
- mmu-miR-19a-3p
- mmu-miR-26a-5p
- mmu-miR-30e-5p
- mmu-miR-495-3p

microRNA set: planar cell polarity pathway involved in pericardium morphogenesis (GO:0061354)
